# AF127936.5

Organism: Homo sapiens
Source: miEAA, NPInter precursor

microRNAs (3):
- hsa-mir-137
- hsa-mir-194-2
- hsa-mir-411
